Granulicella tundricola MP5ACTX9: curated Gene Ontology annotations
Source: UniProt-GOA
Evidence codes: EXP inferred from experiment

mandelonitrile lyase activity (molecular function, GO:0046593)
- AciX9_0562 ((R)-mandelonitrile lyase): enables, EXP PMID:23981508
